# GTEx AdrenalGland 20-29 vs 50-59

Organism: Homo sapiens
Source: Enrichr library GTEx Aging Signatures 2021
Set type: genes differentially expressed between older and younger samples
Resource: https://gtexportal.org/

Up-regulated or higher (250):
AANAT, ABRA, ACBD7, ACTN4P1, ADAM28, ADAMDEC1, ADGRE4P, ADH4, AFP, AMBP, ANGPTL5, ANKRD20A11P, APOBEC3H, APOD, ARRDC5, ASCL2, ASXL3, ATP6V0A4, B3GALT2, BBOX1, BEND4, BEST2, BHLHE22, BIRC7, BPIFB1,
C10orf105, C10orf55, C11orf21, CASC18, CASP12, CCL13, CD1E, CD244, CD28, CD3D, CD3E, CD3G, CD40LG, CD69, CD8A, CD8B, CEACAM20, CES3, CGA, CLDN9, CLEC12B, COL24A1, CP, CRABP1, CRTAM,
CRYGN, CXCL14, CXCL6, CXCR6, CYP2J2, CYP3A7, CYP4F29P, DDX3Y, DEFB1, DLGAP1-AS5, DTHD1, EEF1A1P23, EHF, EIF1AY, ELAVL4, EMX2OS, EN1, EPPK1, EXTL1, FAM169BP, FAM177B, FAM238A, FAM3B, FCGBP, FCGR2B,
FCGR3A, FDCSP, FFAR4, FGFBP2, FMO3, FTH1P22, GALNT9, GDF15, GLDN, GOLGA8K, GPR141, GPR171, GPR26, GZMA, GZMK, HAVCR1, HBD, HHATL, HIKESHIP2, HKDC1, HPN, HSP90AA6P, ICOSLG, IGFN1, ITLN1,
JAML, KCNJ1, KCNMB4, KDM5D, KIR2DL4, KLRB1, KLRC1, KLRC2, KLRG2, KLRK1, KRT8P52, LBP, LCNL1, LIF-AS1, LIF-AS2, LINC00485, LINC01506, LINC01508, LINC01736, LINC01951, LINC02172, LINC02204, LINC02207, LINC02611, LINC02930,
LINGO3, LMNTD1, LMO3, LNCOG, LOC100506178, LOC101927692, LOC101928416, LOC101929457, LOC105378231, LOC401463, LOC646665, LPAR3, LRRIQ1, LY6D, LYPD6B, LYZ, MALT1-AS1, MAP1LC3C, MFRP, MFSD6L, MIR1-1HG, MIR3681HG, MS4A4E, MTCO1P15, MTND1P23,
MTND4P24, MUC19, MUC5B, MUC7, MUSK, MYEOV, MYH2, MYO16-AS1, MYOM3, NDUFB4P12, NEUROG3, NLGN4Y, NME8, NPAS4, NPY, NTRK3-AS1, NUGGC, OR2B6, OR4F5, P2RY14, PBX4, PIGR, PIP, PLA2G4F, PNLDC1,
POU3F3, PPDPFL, PPIAP39, PPP1R2B, PPP2R2B, PRKY, PRODH, PSME2P3, PTCHD1, PTCHD4, PTGDR2, PTGDS, PURPL, RPL6P20, RPL9P27, RPS4Y1, RPS5P2, RXFP2, SAA1, SAGE1, SCAT8, SCML4, SEMA3E, SH2D1A, SHOX2,
SIGLEC8, SIRPD, SLAMF6, SLC22A16, SLC22A2, SLC6A12, SLCO4A1-AS1, SLN, SLURP1, SMR3B, SOFU1, SPINK6, SPTSSB, SRGAP3-AS2, ST6GAL2, STXBP6, STYK1, STYXL2, SYCE1, TAC1, TAF5LP1, TBC1D3D, TECRL, TESPA1, TFAP2C,
TFCP2L1, THEMIS, THSD7B, TIGIT, TKTL2, TLR7, TMEM196, TMSB4Y, TNMD, TRAT1, TRDN, TSGA10IP, TXLNGY, TYRP1, UBASH3A, USP9Y, UTY, VIT, VNN1, WFDC2, WNT7B, XKR5, ZDHHC20P1, ZIC1, ZIC4

Down-regulated or lower (250):
CCL7 LINC02608 SYNPO2L CDH18 TMEM132E-DT ELSPBP1 KRTAP5-AS1 PKIA FFAR1 AKR1C4 THORLNC HMX3 SACK1A-AS1 WHSC1L2P LOC102724701 LNX1-AS1 CLGN FTCD TRH BEX1 KRT9 LOC101927787 GOLGA2P2Y NAV2-AS4 TBC1D3F
INS NFIA-AS1 ACE RPL7P20 OR7E29P KCNK9 LINC01224 NLRP2 RN7SL180P OSBPL6 RAB3B CCDC190 CXXC1P1 SLC13A5 HSPB7 NCOA7-AS1 MYLK2 GRM3 CACNG3 OIT3 AKAIN1 LINC01068 PNPLA1 SOWAHA LOC100420803
RIPPLY2 PRAME-AS ANKRD30B XKR3 CLUL1 RGS13 OR13J1 PNMA6A HAO2 GPRC6A SPATC1L LYPD1 PPP1R14C RPS6P17 PTPRN SLC17A3 HNRNPA3P14 RC3H1-DT C2CD4A LINC01992 APCDD1L CFAP74 LOC101927551 GLP1R NPAS1
ARSF HEPHL1 PLPPR1 TEX15 NKX6-1 RNU2-28P TGM4 RNVU1-6 PTPRD-AS1 TMEM132E RPS21P1 LOC102724843 PTENP1-AS CCL21 PTPRT IGF2BP1 CYP11B2 TMT1B CHST13 ADGRF4 COL15A1 LRRC2 CALHM3 KCNC1 CAV3
IL11 PKD1P5 NDP HAND1 GSDMA CFAP52 SLC4A10 ARL14 LGALS2 RLIMP3 TMEM271 MRPS9-AS2 MS4A3 PNMA6F SEPTIN7P11 GABRD C8orf74 LTO1P1 OR7D2 OVAAL ATP6V0D2 EVX1-AS EVX1 EQTN BTBD17
FAXC SLC24A5 ETNPPL LOC100421622 VHLL CHRM2 AGRP CA8 RN7SKP116 PAQR9-AS1 SDR9C7 LOC100422317 SRGAP3-AS4 GABRG2 TDRD12 MAGEL2 TOX3 GML LOC100507477 ROR1-AS1 LOC100422441 SALL4 VEGFD ABCB4 LINC00200
RPS6P16 SYT10 XIST RPL7AP63 CHRNB4 LOC105375115 LOC441179 FTLP12 KIAA2012 NOX3 TNR CPN1 GCM1 ZNF729 S100G VSX1 BNIP3P9 MTDHP3 CDK5R2 RPL21P17 AGTR2 WTAPP1 LOC101928093 SOWAHB TMC1
ATP4A GRM4 MC2R ESPNL LOC100132857 TAL2 TAS2R63P NEFM ARPP21 B4GALNT2 CASP16P RPL23AP15 HNRNPA1P6 DCSTAMP ADAMTS19 PAEP PKNOX2 CRIPTO RPL23AP87 C12orf42 GATA4 GUCA2A KCNG1 PNMA3 HTR4
SLC35F3 LINC01122 FGG DANT2 HAO2-IT1 CST1 SCN1A PHF21B TAC4 TMEM246-AS1 CNTNAP5 MIR2052HG BANCR LOC105374312 KRT18P34 CHRNA6 LINC01607 LINC02518 LINC01876 GABRA1 SLC17A1 FGF21 LOC112267895 CIMAP2 TBX1
TUBB2BP1 SPRR2F AQP2 SYT13 TAFA3 PPP1R17 LOC100507144 CYP26A1 LINC02539 HRH3 MYBPHL SH3PXD2A-AS1 LINC01806 TTK GABRQ LOC100132172 LINC02902 NLRP14 ATP2B2 ACTG1P15 ZNF723 CERNA3 CASR IFIT1B SPMIP5
